L-aspartate transmembrane transport
Dictyostelium discoideum, Gene Ontology annotations

The directed movement of L-aspartate across a membrane by means of some agent such as a transporter or a pore.

Identifier: GO:0070778
Parent terms: is a aspartate transmembrane transport; is a L-alpha-amino acid transmembrane transport
Aspect: biological process
Evidence codes: IEA electronic annotation

Genes annotated directly (1):
- mcfO (EF-hand domain-containing protein): involved in, IEA
